# allopurinol

Organism: Homo sapiens
Source: DSigDB
Evidence: approved drug, ChEMBL activity

Targets (5):
- CYP2C9 (cytochrome P450 family 2 subfamily C member 9)
- CYP3A4 (cytochrome P450 family 3 subfamily A member 4)
- CYP2C19 (cytochrome P450 family 2 subfamily C member 19)
- CYP1A2 (cytochrome P450 family 1 subfamily A member 2)
- CYP2D6 (cytochrome P450 family 2 subfamily D member 6 (gene/pseudogene))
